Organism: Rattus norvegicus
Source: miEAA, GO Annotations indirect mature

microRNAs (8):
- rno-miR-1-3p
- rno-miR-124-3p
- rno-miR-145-5p
- rno-miR-25-3p
- rno-miR-290
- rno-miR-29b-3p
- rno-miR-92b-3p
- rno-miR-9a-5p

microRNA set: cardiac muscle cell differentiation (GO:0055007)
